Gene list: TG(20:2n6/20:3(5Z,8Z,11Z)/o-18:0)
Species: Homo sapiens
Database: Harmonizome dataset HMDB Metabolites of Enzymes
Link: http://www.hmdb.ca/metabolites/HMDB53432
Set type: metabolite
Association: protein-metabolite associations by manual literature curation
Measurement: association by literature curation

Genes (34):
PNLIP, LIPE, CPT2, PLB1, CD36, LIPC, APOA5, CPT1B, PNPLA4, PNLIPRP2, LIPF, APOA1, MOGAT3, APOE, CES1, PNLIPRP1, APOA4, CPT1A, LIPA, PNPLA3, APOB, MGLL, DGAT2, P4HB, CEL,
MTTP, APOC3, LPL, DGAT1, LIPG, CETP, MOGAT1, MOGAT2, SLC27A1
